Organism: Homo sapiens
Source: Harmonizome dataset dbGAP Gene-Trait Associations
Set type: trait
Association: gene-trait associations curated from genetic association studies
Measurement: genetic association by data aggregation from genome-wide association and other genetic association studies

Genes (8):
PIK3C2B, ATP8A2, METAP1D, PIGL, FLT1, NEIL3, ZNF385B, ANKS1B

Gene set: Subcutaneous Fat
disease cluster belonging to disease group metabolic (Genetic Association Database)
